# decreased osteoclast cell number

Organism: Rattus norvegicus
Source: Rat Genome Database, Mammalian Phenotype annotations

reduced number of the specialized phagocytic cells associated with the absorption and removal of the mineralized matrix of bone tissue

Genes whose perturbation gives this phenotype (1):
- Csf1r (colony stimulating factor 1 receptor): PMID:30249809

Identifier: MP:0004985
Synonyms: reduced osteoclast cell number
Parent terms: is a decreased macrophage cell number; is a abnormal osteoclast cell number
